Organism: Homo sapiens
Source: Enrichr library Rummagene signatures
Set type: gene sets mined from supplementary tables of open-access papers
Resource: https://rummagene.com/

Labelled up (11):
- YWHAQ (tyrosine 3-monooxygenase/tryptophan 5-monooxygenase activation protein theta)
- RPL4 (ribosomal protein L4)
- HSP90AA4P (heat shock protein 90 alpha family class A member 4, pseudogene)
- YWHAE (tyrosine 3-monooxygenase/tryptophan 5-monooxygenase activation protein epsilon)
- RPLP0P6 (ribosomal protein lateral stalk subunit P0 pseudogene 6)
- RPLP0 (ribosomal protein lateral stalk subunit P0)
- HSP90AA1 (heat shock protein 90 alpha family class A member 1)
- RPS9 (ribosomal protein S9)
- TUBA1A (tubulin alpha 1a)
- CCT3 (chaperonin containing TCP1 subunit 3)
- CCT2 (chaperonin containing TCP1 subunit 2)

Gene list: PMC8375304-Table 5.XLSX-Reactome up-regulated-Unnamed 6
Study: PMC8375304
